Entamoeba histolytica HM-1:IMSS: curated Gene Ontology annotations
Source: UniProt-GOA
Evidence codes: EXP inferred from experiment; IC inferred by curator; IDA direct assay; IMP mutant phenotype; IPI physical interaction; ISS sequence or structural similarity; NAS non-traceable author statement; TAS traceable author statement

3'(2'),5'-bisphosphate nucleotidase activity (molecular function, GO:0008441)
- EHI_179820 (Inositol polyphosphate 1-phosphatase): enables, IDA PMID:25372691
- EHI_193350 (3',5'-bisphosphate nucleotidase): enables, IDA PMID:25004978

ABC-type xenobiotic transporter activity (molecular function, GO:0008559)
- MDR3 (Multidrug resistance protein 3): enables, ISS
- MDR1 (Multidrug resistance protein 1): enables, ISS
- MDR4 (Multidrug resistance protein 4): enables, ISS

AMP kinase activity (molecular function, GO:0004017)
- AK (Adenylate kinase): enables, IDA PMID:9524270

ATP hydrolysis activity (molecular function, GO:0016887)
- EHI_107290 (Actin): enables, ISS
- MCM3 (DNA replication licensing factor MCM3): enables, ISS

DNA binding (molecular function, GO:0003677)
- EHI_112050 (TATA-box-binding protein 2): enables, ISS PMID:20026212
- trf1 (TATA-box-binding protein-like 1): enables, IDA PMID:20026212
- TBP (TATA-box-binding protein 1): enables, IDA PMID:20026212

GTP binding (molecular function, GO:0005525)
- RHO1 (Ras-like GTP-binding protein RHO1): enables, IDA PMID:21930699; enables, IDA PMID:23050667
- RACC (Rho-related protein racC): enables, IDA PMID:25529118

GTPase activity (molecular function, GO:0003924)
- RHO1: enables, ISS
- RACD (Rho-related protein racD): enables, ISS
- A-TUB (Tubulin alpha chain): enables, ISS
- RACA (Rho-related protein racA): enables, ISS
- RACC: enables, ISS
- SRP54 (Signal recognition particle subunit SRP54): enables, ISS
- RACB (Rho-related protein racB): enables, ISS
- RACG (Rho-related protein racG): enables, ISS

RNA binding (molecular function, GO:0003723)
- DBR1 (Lariat debranching enzyme): enables, IDA PMID:27930312; enables, IDA PMID:28504306; enables, IDA PMID:25123664

RNA lariat debranching enzyme activity (molecular function, GO:0008419)
- DBR1: enables, IDA PMID:27930312; enables, IDA PMID:28504306; enables, IDA PMID:25123664

acetaldehyde dehydrogenase (acetylating, NAD+) activity (molecular function, GO:0008774)
- ADH2 (Aldehyde-alcohol dehydrogenase 2): enables, IDA PMID:7980441; enables, TAS PMID:7935603

actin filament binding (molecular function, GO:0051015)
- EHI_168340 (Coactosin): enables, IDA PMID:25210743
- CaBP1 (Calcium-binding protein 1): enables, IDA PMID:15252130; enables, IDA PMID:23782698

actin monomer binding (molecular function, GO:0003785)
- CaBP1: enables, IDA PMID:19384409; enables, IDA PMID:23782698

adenosine 5'-monophosphoramidase activity (molecular function, GO:0043530)
- EHI_093910 (Histidine triad nucleotide-binding protein): enables, ISS

alcohol dehydrogenase (NAD+) activity (molecular function, GO:0004022)
- ADH2: enables, IDA PMID:7935603; enables, IDA PMID:7980441

alcohol dehydrogenase (NADP+) activity (molecular function, GO:0008106)
- ADH3 (NADP-dependent alcohol dehydrogenase 3): enables, EXP PMID:8611619

aldehyde dehydrogenase (NAD+) activity (molecular function, GO:0004029)
- ALDH1 (Aldehyde dehydrogenase 1): enables, ISS

arginase activity (molecular function, GO:0004053)
- ARG (Arginase): enables, IDA PMID:29691540; enables, IDA PMID:31199070; enables, IDA PMID:15053781

beta-N-acetylhexosaminidase activity (molecular function, GO:0004563)
- HEXA (Beta-hexosaminidase subunit alpha): enables, EXP PMID:15555733
- HEXB (Beta-hexosaminidase subunit beta): enables, EXP PMID:15555733

calcium ion binding (molecular function, GO:0005509)
- CaBP1: enables, IDA PMID:19384409; enables, IDA PMID:23782698

collagen binding (molecular function, GO:0005518)
- ADH2: enables, IDA PMID:7935603

complement component C1q complex binding (molecular function, GO:0001849)
- CRT (Calreticulin): enables, IDA PMID:22473608; enables, IDA PMID:24860808

cysteine-type endopeptidase activity (molecular function, GO:0004197)
- CP2 (Cysteine proteinase 2): enables, IDA PMID:16979632
- EHI_168240 (Cysteine proteinase): enables, IDA PMID:16979632
- CP1 (Cysteine proteinase 1): enables, IDA PMID:16979632

cysteine-type endopeptidase inhibitor activity (molecular function, GO:0004869)
- ICP1 (Amoebiasin-1): enables, IDA (has input UniProtKB:Q01958; has input UniProtKB:A0A8U0WQ39; has input UniProtKB:Q01957) PMID:16979632
- ICP2 (Amoebiasin-2): enables, IDA (has input UniProtKB:Q01958; has input UniProtKB:A0A8U0WQ39; has input UniProtKB:Q01957) PMID:16979632

enzyme binding (molecular function, GO:0019899)
- ICP1: enables, IPI with UniProtKB:A0A8U0WQ39, UniProtKB:Q01958 PMID:16979632
- ICP2: enables, IPI with UniProtKB:A0A8U0WQ39, UniProtKB:Q01958 PMID:16979632

fibronectin binding (molecular function, GO:0001968)
- ADH2: enables, IDA PMID:7935603

host cell surface binding (molecular function, GO:0046812)
- CRT: enables, IDA PMID:22473608

identical protein binding (molecular function, GO:0042802)
- ARG: enables, IDA PMID:31199070; enables, IDA PMID:29691540

inositol-1,4-bisphosphate 1-phosphatase activity (molecular function, GO:0004441)
- EHI_179820: enables, IDA PMID:25372691
- EHI_193350: enables, IDA PMID:25004978

iron ion binding (molecular function, GO:0005506)
- DBR1: enables, IDA PMID:27930312

isopropanol dehydrogenase (NADP+) activity (molecular function, GO:0050009)
- ADH1 (NADP-dependent isopropanol dehydrogenase): enables, EXP PMID:20102159

laminin binding (molecular function, GO:0043236)
- ADH2: enables, IDA PMID:7935603

lysozyme activity (molecular function, GO:0003796)
- LYS1 (Lysozyme 1): enables, IDA PMID:7649184; enables, ISS

magnesium ion binding (molecular function, GO:0000287)
- RHO1: enables, IDA PMID:21930699; enables, IDA PMID:23050667
- EHI_179820: enables, IDA PMID:25372691
- EHI_193350: enables, IDA PMID:25004978

manganese ion binding (molecular function, GO:0030145)
- ARG: enables, IDA PMID:29691540; enables, IDA PMID:31199070
- DBR1: enables, IDA PMID:28504306; enables, IDA PMID:25123664

metal ion binding (molecular function, GO:0046872)
- EHI_100270 (EF-hand domain-containing protein): enables, EXP PMID:21114322

phosphoenolpyruvate carboxykinase (diphosphate) activity (molecular function, GO:0030585)
- PEPCK1 (PPi-type phosphoenolpyruvate carboxykinase 1): enables, IDA PMID:26269598
- PEPCK3 (PPi-type phosphoenolpyruvate carboxykinase 3): enables, ISS
- PEPCK2 (PPi-type phosphoenolpyruvate carboxykinase 2): enables, IDA PMID:26269598

phosphoglucomutase activity (molecular function, GO:0004614)
- PGM (Phosphoglucomutase): enables, EXP PMID:9497037

phosphopyruvate hydratase activity (molecular function, GO:0004634)
- ENO (Enolase 1): enables, EXP PMID:15794763

protein binding (molecular function, GO:0005515)
- RHO1: enables, IPI with UniProtKB:C4M1G6 PMID:21930699; enables, IPI with UniProtKB:P49230 PMID:29663616; enables, IPI with UniProtKB:C4M1G6 PMID:29663616
- EHI_140350 (G protein alpha subunit, putative): enables, IPI with UniProtKB:C4LYV4 PMID:23260656
- CP2: enables, IPI with UniProtKB:Q6KCA4 PMID:16979632; enables, IPI with UniProtKB:Q4GZL2 PMID:16979632
- EHI_168240: enables, IPI with UniProtKB:Q6KCA4 PMID:16979632; enables, IPI with UniProtKB:Q4GZL2 PMID:16979632
- EHI_043140 (Protein kinase, putative): enables, IPI with UniProtKB:Q24816 PMID:25529118
- ACTO (Actophorin): enables, IPI with UniProtKB:P42650 PMID:35281106
- EHI_192460 (Diaphanous protein, homolog 1, putative): enables, IPI with UniProtKB:P31021 PMID:21930699; enables, IPI with UniProtKB:P31021 PMID:29663616
- RACC: enables, IPI with UniProtKB:C4LSU1, UniProtKB:C4MBQ2 PMID:25529118
- EHI_006810 (14-3-3 protein 3): enables, IPI with UniProtKB:C4M4P4 PMID:31095644; enables, IPI with UniProtKB:C4LVG4 PMID:35281106
- EHI_152540 (Protein kinase domain-containing protein): enables, IPI with UniProtKB:Q24816 PMID:25529118
- EHI_168340: enables, IPI with UniProtKB:P42650 PMID:31095644
- EHI_010670 (Regulator of g protein signaling domain containing protein): enables, IPI with UniProtKB:C4M483 PMID:23260656
- EHI_176140 (Profilin-1): enables, IPI with UniProtKB:P31021 PMID:29663616

protein serine kinase activity (molecular function, GO:0106310)
- CDC2 (Cyclin-dependent kinase 2): enables, ISS

pyruvate, phosphate dikinase activity (molecular function, GO:0050242)
- PPDK (Pyruvate, phosphate dikinase): enables, EXP PMID:15485834

sulfate adenylyltransferase (ATP) activity (molecular function, GO:0004781)
- AS (Sulfate adenylyltransferase): enables, IDA PMID:19995967; enables, EXP PMID:9920405

thioredoxin-dependent peroxiredoxin activity (molecular function, GO:0140824)
- P19476 (Putative peroxiredoxin): enables, ISS

triose-phosphate isomerase activity (molecular function, GO:0004807)
- TPI (Triosephosphate isomerase): enables, EXP PMID:12270704; enables, EXP PMID:9249046

zinc ion binding (molecular function, GO:0008270)
- DBR1: enables, IDA PMID:27930312; enables, IDA PMID:28504306

RNA splicing, via transesterification reactions (biological process, GO:0000375)
- DBR1: involved in, IDA PMID:27930312; involved in, IDA PMID:28504306; involved in, IDA PMID:25123664

actin cytoskeleton organization (biological process, GO:0030036)
- RACA: involved in, IMP PMID:9317033

actin filament severing (biological process, GO:0051014)
- ACTO: involved in, IDA PMID:35281106

adhesion of symbiont to host (biological process, GO:0044406)
- SREHP (Serine-rich 25 kDa antigen protein): involved in, IDA PMID:18086807

adhesion of symbiont to host cell (biological process, GO:0044650)
- RHO1: involved in, IMP PMID:29663616

defense response to Gram-positive bacterium (biological process, GO:0050830)
- LYS1: involved in, IDA PMID:7649184

microtubule cytoskeleton organization (biological process, GO:0000226)
- G-TUB (Tubulin gamma chain): involved in, IMP PMID:15500912

peptidoglycan catabolic process (biological process, GO:0009253)
- LYS1: involved in, IDA PMID:7649184

positive regulation of cell motility (biological process, GO:2000147)
- EHI_006810: involved in, IMP PMID:31095644

positive regulation of macropinocytosis (biological process, GO:1905303)
- CaBP1: involved in, IMP PMID:15252130

positive regulation of phagocytosis (biological process, GO:0050766)
- RHO1: involved in, IMP PMID:29663616
- EHI_006810: involved in, IMP PMID:31095644
- CaBP1: involved in, IMP PMID:15252130
- CRT: involved in, IMP PMID:22473608

positive regulation of transcription initiation by RNA polymerase II (biological process, GO:0060261)
- EHI_112050: involved in, ISS PMID:20026212
- trf1: involved in, IDA PMID:20026212
- TBP: involved in, IDA PMID:20026212

protein export from nucleus (biological process, GO:0006611)
- CRT: involved in, ISS

protein heterotrimerization (biological process, GO:0070208)
- PEPCK1: involved in, IDA PMID:26269598
- PEPCK3: involved in, IDA PMID:26269598
- PEPCK2: involved in, IDA PMID:26269598

protein localization to phagocytic vesicle (biological process, GO:1905161)
- RHO1: involved in, IMP (has input UniProtKB:C4M1G6; has input UniProtKB:P49230) PMID:29663616

regulation of actin filament bundle assembly (biological process, GO:0032231)
- CaBP1: involved in, IDA PMID:15252130

regulation of actin filament polymerization (biological process, GO:0030833)
- EHI_168340: involved in, IDA PMID:25210743

regulation of phagocytosis (biological process, GO:0050764)
- RACA: involved in, IMP PMID:9317033

regulation of protein kinase activity (biological process, GO:0045859)
- CaBP1: involved in, IDA PMID:19384409

symbiont-mediated suppression of host complement activation (biological process, GO:0042784)
- CRT: involved in, IDA PMID:24860808

symbiont-mediated suppression of host innate immune response (biological process, GO:0052170)
- ARG: involved in, IDA PMID:15053781

transcription by RNA polymerase II (biological process, GO:0006366)
- EHI_112050: involved in, ISS PMID:20026212
- TBP: involved in, IDA PMID:20026212

urea cycle (biological process, GO:0000050)
- ARG: involved in, IDA PMID:29691540

actin cytoskeleton (cellular component, GO:0015629)
- EHI_176140: located in, IDA PMID:29663616

cell surface (cellular component, GO:0009986)
- CRT: located in, IDA PMID:22473608; located in, IDA PMID:24860808

centrosome (cellular component, GO:0005813)
- G-TUB: located in, IDA PMID:15500912

chromatin (cellular component, GO:0000785)
- EHI_069980 (DNA replication licensing factor MCM5): located in, IDA PMID:15659069
- MCM3: located in, IDA PMID:15659069
- EHI_117970 (DNA replication licensing factor MCM2): located in, IDA PMID:15659069

chromosome (cellular component, GO:0005694)
- MCM3: located in, EXP PMID:15659069

cytoplasm (cellular component, GO:0005737)
- EHI_069980: located in, IDA PMID:15659069
- RPL4 (Large ribosomal subunit protein uL4): located in, ISS
- RPS27 (Small ribosomal subunit protein eS27): located in, ISS
- RACD: located in, ISS
- ICP1: located in, IDA PMID:16979632; located in, EXP PMID:21440496; located in, EXP PMID:15757643
- PGM: located in, ISS
- RPS19 (Small ribosomal subunit protein eS19): located in, ISS
- EHI_011210 (Elongation factor 1-alpha): located in, EXP PMID:2011152
- RPL21 (Large ribosomal subunit protein eL21): located in, ISS
- ENO: located in, EXP PMID:20174608
- ACTO: located in, IDA PMID:35281106
- EHI_179820: located in, IDA PMID:25372691
- RACA: located in, ISS
- RACC: located in, ISS
- SRP54: located in, ISS
- rpl27a-1 (Large ribosomal subunit protein uL15A): located in, ISS
- EHI_004760 (Proteasome subunit alpha type-5): located in, ISS
- EHI_006810: located in, IDA PMID:31095644
- RPL10A (Large ribosomal subunit protein uL1): located in, ISS
- RPS5 (Small ribosomal subunit protein uS7): located in, ISS
- EHI_168340: located in, IDA PMID:31095644
- CaBP1: located in, IDA PMID:15252130; located in, IDA PMID:19384409; located in, IDA PMID:23782698
- AK: located in, ISS
- CP3 (Cysteine proteinase 3): located in, EXP PMID:11755183
- RACB: located in, ISS
- RPL6 (Large ribosomal subunit protein eL6): located in, ISS
- rpl27a-2 (Large ribosomal subunit protein uL15B/uL15D): located in, ISS
- rpl27a-3 (Large ribosomal subunit protein uL15C): located in, ISS
- EHI_193350: located in, IDA PMID:25004978
- RACG: located in, EXP PMID:9601102
- EHI_117970: located in, IDA PMID:15659069
- RPL8 (Large ribosomal subunit protein uL2): located in, ISS
- RPS18 (Small ribosomal subunit protein uS13): located in, ISS

cytoplasmic vesicle (cellular component, GO:0031410)
- ICP2: located in, EXP PMID:16802137
- LYS1: located in, IDA PMID:7649184

cytosol (cellular component, GO:0005829)
- PEPCK1: located in, IDA PMID:26269598
- PEPCK3: located in, ISS
- PEPCK2: located in, IDA PMID:26269598
- CRT: located in, ISS

endoplasmic reticulum (cellular component, GO:0005783)
- RPL21: located in, ISS
- SRP54: located in, ISS
- rpl27a-1: located in, ISS
- RPL6: located in, ISS
- CRT: located in, IDA PMID:18160113; located in, IDA PMID:20922421; located in, IDA PMID:22473608
- rpl27a-2: located in, ISS
- rpl27a-3: located in, ISS

endoplasmic reticulum lumen (cellular component, GO:0005788)
- CRT: located in, EXP PMID:20922421; located in, EXP PMID:18160113; located in, EXP PMID:22473608

endoplasmic reticulum membrane (cellular component, GO:0005789)
- ERD2 (ER lumen protein-retaining receptor): located in, ISS

extracellular region (cellular component, GO:0005576)
- CP2: located in, EXP PMID:16979632
- HEXA: located in, EXP PMID:15555733
- HEXB: located in, EXP PMID:15555733

extrinsic component of cytoplasmic side of plasma membrane (cellular component, GO:0031234)
- ACTO: located in, IDA PMID:35281106
- EHI_168340: located in, IDA PMID:25210743

extrinsic component of external side of plasma membrane (cellular component, GO:0031232)
- SREHP: located in, IDA PMID:18086807

lysosome (cellular component, GO:0005764)
- ICP2: located in, IDA PMID:16979632; located in, EXP PMID:21440496
- EHI_168240: located in, IDA PMID:16979632
- CP1: located in, EXP PMID:21440496

mitosome (cellular component, GO:0032047)
- AS: located in, IDA PMID:19995967

nucleoplasm (cellular component, GO:0005654)
- MCM3: located in, IDA PMID:15659069

nucleus (cellular component, GO:0005634)
- G-TUB: located in, IDA PMID:15500912
- ENO: located in, EXP PMID:20174608
- EHI_112050: located in, ISS
- EHI_004760: located in, ISS
- MCM3: located in, EXP PMID:15659069

perinuclear region of cytoplasm (cellular component, GO:0048471)
- DBR1: located in, IDA PMID:30023353

phagocytic cup (cellular component, GO:0001891)
- RHO1: located in, IDA PMID:29663616
- ACTO: located in, IDA PMID:35281106
- EHI_192460: located in, IDA PMID:29663616
- EHI_006810: located in, IDA PMID:31095644
- EHI_168340: located in, IDA PMID:31095644; located in, IDA PMID:25210743
- CaBP1: located in, IDA PMID:15252130; located in, IDA PMID:19384409; located in, IDA PMID:23782698
- CRT: located in, IDA PMID:22473608
- EHI_176140: located in, IDA PMID:29663616

phagocytic vesicle (cellular component, GO:0045335)
- RHO1: located in, IDA PMID:29663616
- ICP2: located in, IDA PMID:16979632
- EHI_168240: located in, IDA PMID:16979632
- EHI_192460: located in, IDA PMID:29663616
- EHI_176140: located in, IDA PMID:29663616

plasma membrane (cellular component, GO:0005886)
- RHO1: located in, ISS
- CP2: located in, EXP PMID:11755183
- RACD: located in, ISS
- hgl2 (Galactose/N-acetyl-D-galactosamine lectin heavy subunit 2): located in, EXP PMID:2536731
- hgl1 (Galactose/N-acetyl-D-galactosamine lectin heavy subunit 1): located in, ISS
- ACTO: located in, EXP PMID:35281106
- RACA: located in, ISS
- RACC: located in, ISS
- SREHP: located in, EXP PMID:1695007; located in, EXP PMID:18086807; located in, EXP PMID:7876162
- EHI_168340: located in, EXP PMID:25210743
- RACB: located in, ISS
- RACG: located in, ISS

proteasome core complex, alpha-subunit complex (cellular component, GO:0019773)
- EHI_004760: part of, ISS

pseudopodium (cellular component, GO:0031143)
- ACTO: located in, IDA PMID:35281106
- EHI_168340: located in, IDA PMID:25210743
- CaBP1: located in, IDA PMID:15252130

transcription factor TFIID complex (cellular component, GO:0005669)
- trf1: part of, NAS PMID:20026212
- TBP: part of, IC PMID:20026212

uropod (cellular component, GO:0001931)
- CRT: located in, IDA PMID:18160113
